Organism: Schizosaccharomyces pombe
Source: PomBase single-locus phenotype annotations

Genes whose perturbation gives this phenotype (19):
- atf1 (Atf-CREB family transcription factor Atf1): atf1delta (deletion, cell growth assay) PMID:9585505
- cnt6 (centaurin ADOP ribosylation factor GTPase-activating protein): cnt6delta (deletion, cell growth assay) PMID:19076239
- ctt1 (catalase A): ctt1delta (deletion, cell growth assay) PMID:27005325
- egt1 (ergothioneine biosynthesis protein Egt1): egt1delta (deletion, cell growth assay) PMID:27005325
- fet4 (iron/zinc ion transporter): fet4delta (deletion, cell growth assay) PMID:35079912
- fft1 (histone chaperone/ATP-dependent chromatin remodeller Fft1): fft1delta (deletion, cell growth assay) PMID:28218250
- fft2 (protein Fft2): fft2delta (deletion, cell growth assay) PMID:28218250
- fio1 (Fe transporter/Cu oxidase Fio1): fio1delta (deletion, cell growth assay) PMID:35079912
- frp1 (Fe(3+)-chelate reductase Frp1): frp1delta (deletion, cell growth assay) PMID:35079912
- frp2 (ferric-chelate reductase Frp2): frp2delta (deletion, cell growth assay) PMID:35079912
- grt1 (transcription factor Grt1): grt1delta (deletion, cell growth assay) PMID:11058086
- mxr1 (peptide methionine sulfoxide reductase): mxr1delta (deletion, cell growth assay) PMID:24118096
- mxr2 (peptide-methionine (R)-S-oxide reductase Mxr2): mxr2delta (deletion, cell growth assay) PMID:24118096
- pdt1 (Nramp family Mn(2+) transporter): pdt1delta (deletion, cell growth assay) PMID:35079912
- prr1 (stress-responsive DNA-binding transcription factor Prr1): prr1-D418N (amino_acid_mutation, Not assayed or wild type, cell growth assay) PMID:20919928; prr1-D418E (amino_acid_mutation, Not assayed or wild type, cell growth assay) PMID:20919928
- sin1 (MAP kinase-interacting protein Sin1): sin1delta (deletion, cell growth assay) PMID:10428959
- srx1 (sulfiredoxin): srx1delta (deletion, cell growth assay) PMID:27005325
- txc1 (poteasome interacting protein Txc1): txc1delta (deletion, cell growth assay) PMID:21091378
- txl1 (thioredoxin-1-like protein Txl1): txl1delta (deletion, cell growth assay) PMID:21091378

Phenotype: normal growth on cadmium
A phenotype in which vegetative cell population growth is normal (i.e. indistinguishable from wild type) in a medium containing cadmium ions.
Identifier: FYPO:0001237
Synonyms: normal cell population growth in presence of cadmium; normal cell population growth on cadmium; normal cell population growth on cadmium ion; normal growth on cadmium ions; normal vegetative cell population growth on cadmium
Parent terms: is a normal vegetative cell population growth
